Gene list: M059K
Species: Homo sapiens
Database: Harmonizome dataset CCLE Cell Line Gene Mutation Profiles
Description: disease: malignant glioblastoma; glioma (Cell Line Ontology, CLO_0007446)
Set type: cell line
Association: gene-cell line associations by mutation of gene in cell line
Measurement: gene mutation by hybrid capture sequencing

Genes (72):
CCND2 CREB3L2 CAD PDGFRA PDE4DIP TP63 CSMD3 EPHA6 MLLT3 ABL2 CLTCL1 CNTN6 EPHA8 PAXIP1 EP300 HIF1A ILK MAP3K14 FLI1 EDN1 CACNB2 ACACA CSF1R PIK3C2G GUCY2C
BCL3 STK25 LPP VEGFC BCR CLTC SIX4 NPR1 NF1 ALPK3 BMP4 FANCA STK31 NUP153 BTG1 ADAM17 COQ8A HNF1A CHD1 ADAM28 PRKDC SACS NCOA3 GRIA3 NPAP1
KTN1 KLK7 PAX3 PTEN NEK3 NOTCH4 FN1 TRIM42 FGFR3 CSPG4 ROCK1 MAML3 NR1H2 NCAM1 ALPK2 ETV1 MAF TP53 INHBA TLK1 MAPKAPK3 RPS6KB2
